FUZ
Homo sapiens, miEAA, NPInter mature

microRNAs (23):
hsa-miR-3119, hsa-miR-129-2-3p, hsa-miR-93-3p, hsa-miR-4278, hsa-miR-423-3p, hsa-miR-10b-3p, hsa-miR-10a-3p, hsa-miR-3142, hsa-miR-491-3p, hsa-miR-4273, hsa-miR-2113, hsa-miR-375-3p, hsa-miR-1206, hsa-miR-335-3p, hsa-miR-3149, hsa-miR-223-3p, hsa-miR-3184-5p, hsa-miR-1234-3p, hsa-miR-4279, hsa-miR-126-3p, hsa-miR-452-3p, hsa-miR-124-3p, hsa-miR-637
